Organism: Homo sapiens
Source: miEAA, NPInter mature

microRNAs (5):
hsa-miR-302b-3p, hsa-miR-1287-5p, hsa-miR-516b-3p, hsa-miR-302d-3p, hsa-miR-516a-3p

microRNA set: COMMD9
